Organism: Homo sapiens
Source: GTRD 20.06 (part 1 of 4)
Method: at least one ChIP-seq meta-cluster of the factor in the promoter, -1000 to +100 bp from the transcription start site

Bound genes (9962):
PRDM1, AC009133.2, VIPAS39, SFRP4, B4GALT4, AVL9, STX7, PSMC2, SLC12A4, EPHA3, TRAPPC6B, PPM1L, KIFC2, LOC100130612, NES, LINC02864, TRAPPC6A, MAK16, TRAPPC8, ARHGAP32, TMED9, DCTN1, PIWIL2, TOP3A, ZC3H4,
AC093620.1, CHST10, SNHG7, BRD1, CPEB3, DPAGT1, ENSG00000236008, AL645608.1, GOLIM4, CADM4, ENSG00000213046, TMC7, SEL1L3, MRPS30, HLA-V, ZDHHC8BP, AL023803.3, SMIM2-AS1, ENSG00000224579, SP110, TMEM198, TRMT10A, ZCCHC14, NPHP1, RNU6-433P,
ECI1, RNU7-124P, ISOC1, FGFR1, ENSG00000215464, ENSG00000260498, C5orf52, TMPRSS9, ENSG00000228350, AC100830.2, SENP5, CUL5, LHX9, AL137796.1, ARF5, PELO-AS1, CLRN3, UBA52, DLX2, CWC27, ARHGEF26, MCOLN1, NAA80, DDX60L, ATL1,
GLCCI1, ZNF337-AS1, CCT8, RIC8A, TST, CDK20, CDC25B, UPRT, BNIP3L, TUBB4B, LRRC8C-DT, VPS37D, WDR33, HCCS, ASPM, FKTN, RNU6-92P, DNAJC28, PIF1, AC068205.2, SENP1, CASZ1, ENSG00000278952, SYNGR1, VEGFA,
FBXO9, GGNBP2, PSMD2, SYF2, PPP2R5D, ANKMY2, LOC389602, ACOT2, STN1, STRADA, PPP5D1P, FAM241B, TSPAN9, GPD2, AMDHD1, S100A4, CASP6, OLFML2A, H2AZ2-DT, EPCIP-AS1, ADA, CHCHD6, LOC124905119, LINC02331, CEP76,
LINC00857, PRELID1, DSC2, SLC39A6, HOMER2, ELOVL7, ALS2, LYN, UBTD1, ZNF350, ENSG00000225407, NUDT6, MAF1, SYTL5, MIRLET7IHG, ZNF562, ENSG00000267001, WDCP, C11orf24, LAMA3, ENSG00000279859, RND1, ENSG00000226580, IMMT, PPP1R15B,
WDR59, C18orf54, CFAP107, DAB1, ATXN2, ATF2, RPS16, PRKCQ, CXXC5, PET100, PGM2, MATCAP2, TNS4, ENSG00000273184, GLO1, DDX20, SNHG19, TBC1D22A, ELN-AS1, RAET1L, NUDT1, AL121999.1, ENSG00000232105, SMPD1, ZNF184,
TPH2, PACS2, TPRG1, CPNE3, SQSTM1, KASH5, RPL38, PTCH1, NONO, SNHG8, TPT1, ENSG00000259347, PIGT, SFR1, EXOSC3, ENSG00000268364, TFAP4, TMEM65, SNX18, R3HCC1L, PHC2, ERCC1, RPS4Y1, RNF10, CFAP65-AS1,
FABP5, CECR2, SAV1, SMAP1, BEST3, ENSG00000196741, CD109-AS1, ADAMTSL4, CHKB-CPT1B, ACAD11, AC026124.2, SASS6, ALKBH8, AC090826.2, ENSG00000227398, DPP7, SLC35A4, NCOA4, CFAP52, PRR5, DENND4A, MEN1, POR, MMP28, TERC,
MIR1238, ENSG00000258446, INO80B-WBP1, CDH3, ZNF518A, DEDD2, CABYR, TMEM33, EMD, LUZP1, VHL, KPTN, WEE2-AS1, ENSG00000274855, FUS, RPL7P30, GAR1-DT, POLD3, LTK, NFYB, ENSG00000268790, WBP11, M6PR, ENSG00000186301, BMP6,
ENSG00000257355, ANKRD42-DT, ENSG00000215067, RNU6-178P, AC103724.3, IFNAR1, ENSG00000272888, ZBTB25, ATP6V0E1, MIDN, ZNF808, LINC00323, SNX1, ZFC3H1, CFAP184, ZNF280C, MEAF6, AURKAIP1, MIR4727, FBXL13, BCAT1, PEX39, PUS3, SPESP1, HERC3,
CD99P1, ABLIM1, RIBC2, AC027644.3, ATE1, TTI2, RBM26, NUDCD1, AP003306.2, AC069213.1, CBFB, ENSG00000236269, MRPL32, TMEM258, GPR199P, PROSER1, ZNF805, ABCF3, VTI1B, ENSG00000250061, C11orf68, PLA2G2A, YIPF3, PLXNB2, MED14,
C5orf15, AC119427.1, TMC1, TRAPPC3, PSMB7, ANXA3, TYW3, EIF3J-DT, SYT1, NAA25, RABGAP1L, AK3, TUSC2, ENSG00000273062, TSPAN1, PSMD9, WDR36, COPA, LAP3, ZNF441, INO80, POLDIP2, CUL2, HSPA14, RPS20P29,
LOC124903667, SYN1, TOP3B, ASXL1, SLX9, ENSG00000217801, THBS3-AS1, WSCD1, EMC10, ENSG00000248092, VIL1, PKIB, PAWR, UBE3A, FAM222B, SETD6, DUSP12, RGS20, RPRD1B, PEPD, THAP10, AC131212.1, WDR91, PTPRA, UBP1,
OSBPL8, DEPTOR, AC104506.1, LINC01399, ENSG00000264920, CDK16, METTL25B, DDB1, AGBL3, HEXA-AS1, NIPSNAP1, TIMM21, C1GALT1, CSTF3-DT, TEX2, HYOU1, RBM4B, ADNP, EFEMP2, CPD, MIR5087, DNMT1, MED8, CDC42BPG, RALBP1,
UNC50, GCKR, RGMB-AS1, ELP6, CENPW, ZNF614, OVGP1, DNAAF5, AGFG1, PSMA2, ENSG00000229666, LGALS1, UBE2Q1, STAT5B, YES1, CRY2, VCF2, SLC35E1, CAV1, MPHOSPH10P1, UTS2B, ENSG00000214999, ZSWIM1, MTCL1, PARPBP,
NIBAN3, TEAD4, NDUFA6-DT, CEP350, PRKCH, PIK3C3, RABGAP1L-DT, DIP2A, HEXIM2, GABARAPL1, TMCO6, MIR5696, TM9SF4, BCO1, DDX59, BAK1, MYO18A, RHEB, CARNMT1, ENSG00000235214, AC022113.1, GGACT, CCDC191, RPL7A, PPIA,
BROX, SEPTIN7-DT, MRFAP1, SETD1B, LINC02453, ATP5F1A, LPP, DNAJB5-DT, IFT122, CD109, CENPS-CORT, SPOP, ANKRD1, ELL3, NR4A1, CCDC159, MRPL10, ENSG00000169093, HEMK1, AIRIM, AL021878.2, REV3L, TMEM179B, BMS1P4, PTCD3,
SCO2, ERI2, CEBPZ, MICOS13, RNF167, BLOC1S4, STAM, LOC105378482, RFC4, ECM1, SLC44A1, FDX2, SLC35G1, PRXL2B, UBXN7-AS1, POLE, HDGFL3, OLFM1, ZNF148, PRSS35, TMEM138, C10orf67, CNOT7, AL449423.1, UFD1,
C4orf46, XPC, MARK4, SGF29, CEACAM19, ENSG00000261029, CD68, GGPS1, TPP1, PDSS2, AL162171.1, RETSAT, RUMY1, KPNA6, KIF23-AS1, SPSB1, PPA1, AC010976.1, CCNJL, PMM1, ATP6V0B, ENSG00000260641, FOS, FITM2, ARHGEF1,
C17orf67, SMUG1, VGLL3, GABPA, RPS14, LINC02458, LOC388282, VIM, ASCC1, CCDC157, PRECSIT, ENSG00000277602, PTDSS2, RNU5D-1, PPP1R15A, SEMA6A, HCG27, TCTN1, SPINK5, SPINT1-AS1, IMPACT, PES1, PHOSPHO1, PITX2, TOMM5,
IQANK1, MYCL, EIF3J, THAP7-AS1, OTUD6B-AS1, MRPL34, ENSG00000260992, PPCS, EDRF1-DT, IQCB1, EFHB, RNU4-2, ZNF692-DT, MIR4323, DCTPP1, DDAH2, ARHGEF12, ZNF443, SLCO3A1, EXOSC5, ENSG00000260000, IFT74, TMEM144, ENSG00000283515, RSBN1,
U2SURP-AS1, AC083880.1, IMP3, LINC03011, PAAF1, METTL25, GCN1, GLUL, AL627171.1, KLF5, EAPP, MATN1, THAP1, NAT9, TTK, RNU1-1, HBS1L, TMED8, EPHB6, IFIH1, HEATR5A-DT, ENSG00000260057, ENSG00000272562, RPS27, BTG2-DT,
ANAPC2, EPHB2, PMS2P4, ENSG00000243193, ENSG00000249679, WDR25, TRAF5, NPHP4, REEP5, MED31, AC079949.2, LOC124900193, ING2-DT, UBE2M, CHEK1, ZNF277, ZNF181, LY75-CD302, CERT1, AL391335.1, PDGFB, SPTSSB, SH3BP5L, NATD1, RN7SL736P,
SFT2D3, DNAJC6, RAF1, RIN3, PLEK2, WDR45, VPS8, KHSRP, TMEM94, RPL7L1P2, CHURC1-FNTB, HLCS, ENSG00000261227, EBLN3P, UBE3B, GTSE1, DDX25, ANKRD34A, VCP, FKTN-AS1, EMC4, TDRKH-AS1, PDE9A, SLC16A3, TEX264,
C2CD4A, ADAT2, HNRNPC, WRNIP1, CLPTM1, RCAN3, SARS2, BZW1-AS1, CDCA3, LINC01229, COX11, LINC02868, NUSAP1, HSD17B6, EBAG9, ZNF552, TSC2, AC005828.3, GET1, SRCAP-AS1, DIS3L, ORMDL1, CIB4, ATF7IP2, AGL,
PELATON, SHPRH, DLGAP1-AS6, ENSG00000251685, TMEM216, C1QTNF6, SNRNP48, SKIC2, AZIN1, NOC3L, C1orf56, LCMT2, MECR, IL17RC, AL691482.3, CRYBB2P1, AGPAT4, GON7, CAV2-DT, MPZL3, AL353593.1, KDM4C, SP8, RILPL2, LIPA,
ENSG00000267737, COPS7A, AC009403.2, ZNF649, HAUS8, TMEM41B, ATXN7L1, TGFBRAP1, PHB1, TULP2, MBD5, ZC3H15, GHDC, AL023806.1, ODAD1, WDFY2, DHCR7-DT, TSLIG3B, SVIL-AS1, CHKB-DT, OVOL2, RFX2, GOSR1, MGAT1, PCOLCE,
RPS11, SLF1, ZMAT2, ACOXL, PPIP5K2, TSLIG3C, EHMT2, AC004771.3, ACTR2, POLM, LRRC46, KDF1, DYNC1H1, CCDC138, TMEM79, PPP3CB, NMRK1, TAOK2, AL080276.2, RPS28, ZNF440, MLST8, PLEKHJ1, DSG3, WASHC4,
SLC25A5, C3orf52, FZD9, AL121583.1, LGR4-AS1, TUBA1C, MAP4K1, NPDC1, MRPL39, ATP7B, SCARB2, ENSG00000280132, DHX36, AC116366.1, MRAS, ISY1-RAB43, SCAF11, HDLBP, LINC01589, RCAN1, PIGX, ENSG00000275103, PMP22, GCDH, TMEM242,
ZNF426-DT, INCA1, TRIM39, ANKRD33BP1, ENSG00000197536, ENSG00000257839, RDH5, UNC93B1, BKGD, AC118553.1, RUBCN, AC078883.2, IGSF23, METTL2A, ENSG00000259467, SOCS1, NR3C1, ASH2L, ACTR8, TGFBR3L, MIR4434, CDC45, RNU5E-4P, TOM1L2, JAK3,
ARAP3, USP22, RERE, ENSG00000181135, URGCP-MRPS24, ADIRF, THEM4, STX3, MYSM1, XPO4, NIPA1, ENSG00000255236, CRAT, MRNIP, CLDN4, ENSG00000245059, RNU5E-1, LINC01559, GTF3C1, RBPMS, GMFB, CDK7, NDEL1, AC019254.1, PKDCC,
SNORD13, SLC2A4, PAFAH2, MATN1-AS1, PDZD2, ZDHHC7, SH3GL1, ZNF358, RPS20, ENSG00000277653, NDUFS5, ENSG00000260493, ZNF628, CDC34, PANK1, GRB2, OIP5, MAP1LC3B, CKMT2-AS1, NISCH, SLC39A4, ABHD15, PPIL3, ENSG00000238344, PSME2,
TERF1, EIF3K, KSR2, HCFC2, SFN, RAD1, EOLA2, SRD5A3, SUGP1, PLA2G12A, SCARB1, COQ8A, PYGL, ANKRD22, PPP2R2A, EEF1E1, PTPN6, HNF4A-AS1, AC011468.5, EFCAB14, NPAS2, ZNF20, SEC23B, LRFN4, EIF2B2,
ERI3, URGCP, MISP, JUP, UIMC1, MSANTD2-AS1, ZSCAN16-AS1, CTSH, KIFC1, ANXA2, RALGDS, ENSG00000260678, TRAIP, CCNT2, ATP13A4, CP, GOLGA7, GAMT, RBM19, RNF149, CDC6, EPB41L2, KLF7, ENSG00000197099, PAK4,
ZNF740, LOC105370777, TMEM117, RBM34, RNF111, NCAPG2, KDM4B, COL4A3, STOML1, ZNF32, FBXL5, COA6-AS1, ADSL, ENSG00000258957, ATP11A, ZCCHC9, AC242426.2, LOC105373888, FRG1-DT, FGFR2, FAM81A, EIF1, RPL15, SMIM14-DT, TWF2,
ONECUT2, UROS, SACK1G, ENTREP3, CFAP36, UQCC6, ANKRD37, NBR1, THSD4, ZNF668, CHST12, AL512380.2, RGL1, RIMS3, RHBDF1, CCZ1P1, CCT5, TBC1D23, TTI1, ATRAID, POLR2K, PASK, RPS4X, MRPL51, ENSG00000240875,
ENSG00000260342, KLHL26, CCDC88B, CDC42EP2, RPL13A, CDKL5, ZC3H12D, MPI, FAM168B, MFSD11, G3BP2, PPARD, NOS3, NR6A1, HERC6, ARHGEF10L, AP001178.1, POLR2F, PSMB5, Telomerase-vert, ENSG00000280734, USP38, ENSG00000279431, ENSG00000187534, EPS15-AS1,
RPS13, PHF5A, PIR, PSMD7, RNU6ATAC11P, TENT5C-DT, ILRUN, TRMT13, DNM2, ANKDD1B, PARVA, AL035420.3, ENSG00000280129, OXSR1, NOCT, LINC02863, SYNJ1, RPL39L, GFUS, KIFAP3, CHD4, THRAP3, QNG1, GALNT6, CALM3,
TMEM260, BAG2, NUCB1-AS1, ZNF295-AS1, ABCB9, CALR3, LOC105379327, LOC124900316, SMAD6, AP003027.1, ARID3B, SMYD5, ZEB1, HNRNPK, MARS1, NPHS1, ENSG00000227036, COBLL1, AP003068.1, NEK11, STPG3-AS1, AATF, CUL3, ANKRD36B, SHMT1,
PXYLP1, XPOT, GATAD2A, RAVER2, AC112236.2, GTF2IRD1, ENSG00000262099, PITRM1, PSME1, SRSF1, JAG1, AC004875.1, LSM1, SCNN1A, CDH17, TRIM33, LINC01126, PMS2CL, IMPDH2, CA5B, SSBP4, ATN1, HCCS-DT, C8orf76, ENSG00000254699,
HIP1R, FDFT1, ZBTB7C, OSTF1, RAI14, ENSG00000223745, CENPU, MET, TMEM102, BSCL2, SNHG4, Z99774.1, GOLGA2, CERK, CZIB, SERPINI1, RIOK2, PNRC1-DT, DRC12, CLDND1, NEK10, AC231533.1, RARG, YJU2, RNF126,
BCAS2, EIF5, MORN2, CAMK1, TMA7, CDC20-DT, FBXO43, AC006238.1, SLBP, LOC105371240, TUFM, ARHGAP1, CSPP1, ENSG00000251131, ENSG00000179362, AC025048.1, ZNF608, ZFY, PTP4A1, RMDN1, TARS2, TIPRL, PRKCH-AS1, EVA1C, BTG2,
CHD1L, ATIC, NCAPD3, MRPL33, WWOX, RPL29, LXN, PNISR, PML, PIERCE2, AC064807.3, UBE4B, CHMP7, MAP3K9-DT, RECQL, CASP8, SRPRB, NFIX, APOBEC3D, NUP93, STOX1, RBM39, ENSG00000188365, SF3B3, NPC2,
GOLPH3L, FAU, ENSG00000237301, ATP6AP1, MAP2K1, AKAP10, SUSD1, UBXN2A, PPP1R10, SLC25A16, ALDH16A1, CARHSP1, RNF24, UTP4, TIMM17A, ZBTB7B, AKAP13, VPS45, SLC39A1, MFAP1, POGLUT1, NEURL4, SNORD60, TMEM11, PPP5C,
FAM120AOS, MRPS18A, MEGF9, L3HYPDH, BIN3, SMARCC1, ENSG00000224322, ENSG00000271949, DMTN, PDE4A, GCLC, ENSG00000273341, DLG2, GNS, KPNA5, MRPL3, ZBTB45, FCHO2, H3C4, MRPS30-DT, ATAT1, CHFR, SPR, GLRA3, SF3B5,
PGD, ENSG00000259115, DDX50, ZNF316, LOXL3, CSRNP1, AP000769.2, FGFR4, GPR146, BABAM1, MPPE1, AC006299.1, CCDC6, ARIH2OS, MIAT, TNFSF12, FBXO33, ENSG00000228624, TMEM109, DNAJC1, HARS2, SYCE1L, ENSG00000273674, VPS33B, LTBP1,
MCPH1-DT, TMEM181, STX4, CCDC51, DCTN3, ENSG00000280530, H2AC20, RRAGC, GPSM1, THOC1, COG8, PHAX, NUDT2, ADGRF3, ENSG00000116957, RAB5B, PCSK7, ENSG00000273249, RPLP0, NR5A1, C9orf85, CDKL1, TATDN2, DAXX, ENSG00000236153,
TMEM126B, SEC22B, ACAD8, RABAC1, Z93930.2, SIRT5, MB, XYLT2, CSDE1, ENSG00000257052, HIF3A, ADAM17, PIGL, SUMO3, ENSG00000234509, CLPX, S100A16, AURKA, AC010654.1, ZNF496, ELAC2, SAMD4A, N4BP2, MRPL44, PPP3R1,
AL354919.1, CRIPTO, ENSG00000269107, MEX3C, AC115099.1, ENSG00000279320, APPL2, RIN2, ENSG00000271857, ENSG00000259242, SF1, RPP14, ENPP4, PTMS, AC008572.1, ENSG00000281808, CHD8, SNX17, OAZ3, RAPGEFL1, WDFY3-AS2, ZNF512, ACAD9, MAP3K5, SLC25A45,
DDX49, PODNL1, ENSG00000264914, ZNF232, PPP2R1A, ING2, MOGS, NINJ1, PEX12, SUDS3, TRIM25, CIMIP5, LINC01133, PSMC4, OSBP, LOC105374796, PTPN12, ENSG00000276991, DNAJC11, SPRYD7, FEM1C, UGDH, AC017083.1, EIF2S2, SIPA1L1,
MAPDA, PPA2, ECD, ZBTB49, TAF11, AP2A1, SSTR5-AS1, SNX8, UQCRQ, UBXN11, MIR3912, ZFAND2B, RPL6, SDAD1, VASH2, AGPAT5, ENSG00000279584, ATP6V1D, ENSG00000263884, EIF2AK1, AP1M1, PLA2G15, SPPL2B, SLC29A4, RPS19BP1,
FAM168A, SNHG16, MRPS31, ATP6V1A, BTF3, ARFGEF2, CDC5L, AL109811.4, DAZAP2, PIK3C2B, E2F5, AC002310.4, ENSG00000272869, MRPS12, PLEKHF2, RNMT, AC010205.1, THUMPD1, NEIL1, ECE1, EPRS1, DRAM2, AC018653.1, RPL37P14, COX15,
DBF4, SPTAN1, MORC2, ICE2, DANT2, ENSG00000270024, TM9SF3, LNPEP, AP000894.4, SH3BGRL, CARD8-AS1, KDM4D, CCDC9, GTF2H3, PSMB4, CHMP4B, LRRC8C, TNRC6C, PROCR, AC027277.2, TSPO, VPS28, CHST11, TXNDC17, SSBP2,
SACK1H, CRYBG3, LINC01508, ZMYM3, SMC3, DDX11, AC078850.2, CDC42EP4, POU2F3, ENSG00000254678, KHK, SDCBP2, ENSG00000226856, ZNF28, SNORD48, ETV6, ENSG00000228791, SNAP47, LZTS3, PSMG4, SAMM50, APH1B, ANTXR2, USPL1, EGR1,
KDM2A, VCF1, PRELID3A, MINDY1, SGPP2, FARS2, AC006483.2, TCP11L2, LSM10, ANK2, SIPA1L3, ARHGAP11A, GABPB1, GTF2IP12, AC091271.1, RFC2, ENSG00000269388, CRNKL1, BCAP31, TGFB1I1, TTTY14, CDK8, POLR3B, DZANK1, TPM4,
SPICP4, PIN1-DT, YPEL5, ZRANB2, FZD3, SLC2A8, MIR3613, UNC5B-AS1, NDUFA8, KBTBD6-DT, FASTKD1, POLQ, TSPAN33, AC027449.1, KDM2B, AC020765.2, RASAL1, ENSG00000245322, KIF26B, AL139099.1, DRC4, SLC8A2, TNFRSF10B, PLEKHA1, APOBEC3C,
RPL35, EEF2K, EIF4ENIF1, EPS8L1, ELK4, AC005479.2, LYZ, NEK4, SPECC1L-ADORA2A, NOP53, SERTAD2, PHC3, SLC22A20P, EVA1A-AS, CDC40, STON2, AQP11, GRK3-AS1, SLC43A2, MTMR9, NDUFAF1, AP2M1, F8, RXRB, AC002456.1,
LBR, CELSR1, C12orf76, KIF3A, ENSG00000270562, PCSK9, PRRT4, SEC24D, ZSCAN31, MXD1, ARF4, MIR6508, PRDX4, MCM7, S100A2, ANO7, C1D, HDGF, MORN5, FRS3, C19orf25, TMEM8B, TOR4A, TMEM167B, SEC23A,
ZFPL1, LOC101928565, TSTD1, DUSP28, MDP1, PFDN5, BRD4, STEAP2-AS1, SERINC3, RNVU1-34, SNX16, ANAPC5, CTNNA1, CFAP73, AC079305.3, TSPAN14, NEIL3, MAGT1, SLC39A10, POM121C, ZBTB41, PRKAB1-AS1, MX1, ENSG00000277511, TMEM132A,
XKRX, ISG20L2, PTRH1, AC106873.1, CACUL1, AC002470.1, PHF19, SNX29, SNORD12C, UBFD1, LYRM7, EPHA1, LLGL2, ENSG00000280440, PLLP, SORBS2, SLC24A1, ZFAND4, SORBS3, GDF9, IRF2-DT, TK2, ENSG00000264057, RNVU1-4, FBXL14,
AC108142.1, SELENOP, ABHD13, IGFL4, ITPR1-DT, RBM5, HDAC4, TAF10, AC020910.5, PPP1R12A, FOXJ3, SORL1-AS1, TAX1BP3, UBL5, LIG1, AC091965.1, GALC, ENSG00000260404, RAB10, MAN1A2, IFI35, ZC2HC1C, HRH1, AL355472.2, YBEY,
AMZ2, ELF1, ENSG00000267653, AF129075.2, ENSG00000274760, USP54, AKR1B10, NUBP1, PKNOX1, PHLDA2, ESYT2, DPH5, FBXL19-AS1, PDCD4, FOXA3, CMPK2, SMYD4, MIR549A, SNORA16A, RAMAC, ZCCHC7, RNU5A-1, ENSG00000204528, TMEM253, GADD45B,
LRRK1, SHLD3, AZI2, LINC02525, FPGT-TNNI3K, SMARCD2, SLPI, CYTH3, BRWD1, AC024651.2, SCIRT, IZUMO4, SCRIB, AC011481.1, TYMP, STAT6, HSPD1, CYP20A1, CACNA1D, NDUFA13, CHM, UBE2K, ESR2, RN7SL346P, SCRT1,
RANBP1, PCLO, TOB1, RAD23A, VPS26B, MYBPC1, POC1A, RFX1, ZNF165, HP1BP3, COL13A1, BCL2L14, DUSP23, UQCRH, SIM2, ENSG00000231988, PUS10, LINC01852, CCDC59, WDR12, GRB14, NECAP1, ENSG00000249494, MCU, SLC12A6,
MTERF1, SETMAR, TMX2-CTNND1, PYROXD1, UBE2Q2P1, UBALD1, PCID2, NUP85, MIR4482, FLRT3, MIR3143, RCL1, C14orf132, ENO1-AS1, CYBRD1, CBX7, GPBP1, CREB3L2-AS1, HYCC2, GPALPP1, NRXN3, STK17A, CAD, FKBPL, HOXB-AS3,
ACTB, EBPL, SPTB, DHFR, MIR5695, TMEM39B, TRAPPC14, XRCC1, AP003419.2, UHMK1, EEF1A1P23, PPP1CB, METTL14-DT, PIN1, HNRNPD, GINM1, CIAO1, ZSCAN30, KIFC3, ENSG00000237945, FBLN5, CFAP298, LPCAT4, ATF6-DT, AMPD2,
FASTKD3, CHKB, EPHB3, CDK19, CAPN2, RAB4A, ENSG00000252211, MAVS, RPS25, ENSG00000230834, TBCEL, ARNT2, POLG-DT, MTREX, CTNNBIP1, GDF11, PFDN4, RPL23, ENSG00000259641, KTI12, FAM135A-AS1, BBX, HSPA2, APAF1, AL137802.2,
ARHGAP18, LIMK2, NCKAP1, SLC35A2, TIFA, ITGB1-DT, KCNC3, ERCC6, MEIG1, DDIT4L-AS1, TADA3, AAK1, ENC1, SNORD2, CYTH1, SMPD4BP, KCNK1, PSMD3, LAMTOR2, ZBTB8A, ABHD17C, GIT2, CNPY3, KIAA1671, IL6,
WDPCP, ZBTB1, HSPE1-MOB4, RNU5F-1, UPF1, KLHL22, FAS, MTA2, SSU72-AS1, AC009133.4, HERC1, ENSG00000246877, NUDT9, DDHD2, PPP6R1, GALNT7, PTK6, LINC02363, RMP24, CCNB1, PIP5KL1, FKBP11, CMTM8, OTUD6B, EIF1B,
ENSG00000279040, OPLAH, PVR, ASAH1, MTM1, MICA, TRAPPC1, AC073314.1, SLAIN2, BCL2, ELP2, ENSG00000231856, MIR2113HG, FSCN1, ABHD16A, COASY, LRRC47, CLPP, NT5C, NAALADL2, EIF3H, TRIR, SCAI, EIF1AD, ZNF41,
AC010319.5, RNVU1-19, SSC4D, IL4I1, MDN1, LUC7L2, PIPOX, AL359711.2, ANKRD46, ERLIN2, CCDC86, CCT6P3, FLJ13224, COPS5, FAM91A1, LTB4R2, PLXNC1, AP001267.1, RBM12B, ENSG00000151327, DLGAP4, FAM124A, PDIA5, RASSF7, ZNF225,
MMACHC, MIPEP, FAM13A, LINC01128, ANKRD17, INPP5D, BUB1B, H2AC4, Y_RNA, RNF8, TECPR2, MIF, IL33R, PPP1R3B, PPIB, PTHLH, CAND1, CDIN1, SNHG5, RFFL, PSPC1, LSM14A, AC104564.4, MCCC1, SH3BP2,
SDAD1P1, AC135178.4, AL136301.1, ZNF799, SUZ12, HDDC2, TTLL12, BRF2, SMIM26, MAD2L1BP, AC127002.2, ASNSD1, BICRA, PRKACA, TBCCD1, IL40, MLLT6, SLC29A1, SPACA5, ATAD3A, ENSG00000234678, FAM193B, AC005696.1, MTF2, PLEKHA3,
RAB17-DT, CLTCL1, COTL1, BLTP3B-DT, IRF2BPL, POC5, BBIP1, HYCC1, APC, ODF2L, RPL23AP79, JARID2, ENSG00000268230, ENSG00000280359, ARCN1, RAB29, AL080251.1, ADRM1, SRP19, MAML1, ZNF585B, ERCC6L2, AC112721.2, GLMP, MLH3,
AC092944.1, MAPK7, CTSB, ADIPOR1, HTATSF1, SS18, VEZF1, BABAM2, BDH2, SIPA1L1-AS1, HMGN5, VILL, SMG1, GDAP1, SUV39H2, ZBTB22, ENSG00000182057, ENSG00000254791, SP1, PROSER3, LTBP4, S100PBP, EPSTI1, PRRC2A, PRLR,
RALGAPA2, YTHDC2, ADCY7, ENSG00000236617, SEPTIN7P13, CHPF, LRRC63, ENSG00000226472, PRR12, COX7A2L, CYB561A3, SOX9-AS1, AMMECR1, MYL12A, ZNF14, ZBED8L, LINC01409, PTOV1, ENSG00000226200, IFIT2, ZBED3-AS1, WNT2B, LCLAT1, TENT2, PITPNM3,
STK10, ENSG00000275693, MUL1, WASHC3, IL1R1, RAD18, IFTAP, UTP23, ZBED11, ENSG00000152926, ENSG00000273257, CLSTN1, TASOR, AC008438.2, TMEM160, SNX14, POMK, ENSG00000258256, CCDC112, EAF2, INKA2, BCAS3, PARGP1, ASTE1, FNTA,
NEK8, MYC, POM121L2, AC004839.2, LINC01140, YBX1, BRK1, WNT10A, PHF12, CATIP-AS1, PCMTD1, PROS1, ARL14, USO1, DHCR7, TIGD1, RNFT1-DT, TMEM91, AKR1E2, NBPF1, AL357033.1, SNHG33, SESN3, CYP1B1-AS1, PEX16,
HDHD5-AS1, ENPP3, ENSG00000275645, AHR, INF2, SRSF7, SCOC, MRPL50, AC023302.1, ENSG00000260173, PSMD13, AC092720.1, PDE6D, AC012038.2, TSC22D3, BACC1, SNRNP40, RPS17P6, MIR4449, PCYOX1, EGOT, PSME2P3, BAIAP2, TUBA1A, SLC25A35,
COL19A1, TCF25, ZNF271P, ENSG00000230866, OTUD3, RPL22L1, ENSG00000215838, NUDT13, TMEM132D, STX18-AS1, AL121672.3, KCTD16, COQ8B, APRT, ACTL6A, STK40, SPEF1, GATA2, MRPL17, GON4L, LOC101929106, ARL2BP, ZNF146, ANKRD40CL, LINC02205,
SEC61A1, SPDL1, CREBRF, FBXO30, CDH13-AS2, ASAH2B, CEP164, ENSG00000255145, SMS, MYNN, LYSMD1, AC005908.2, ODAD3, RPL23AP77, ENSG00000259288, CEP162, AC053503.5, ANKRD54, GTF2IRD1P1, VPS26C, MYCBP2, NSMCE1, MIR4520-2, PSMC5, LURAP1L-AS1,
TTC21B, CKS2, ANKS4B, LINC03040, MIR203A, COL4A2, MED18, ENSG00000257951, LMNA, CCDC30, ALDH7A1, CREB3L2, ANKRD13C, PSMD7-DT, DENND3, LENG1, CEPT1, PBX1, COA7, FEZ2, SYT17, MRTFB, AL020997.2, AC022098.2, AC048341.2,
H6PD, RLIM, ENSG00000279126, SNORD118, ZNF30, EMC7, AL157813.1, CCDC137P1, SPOCD1, GRWD1, SMU1, CABLES1, PRKD2, CHILL1, LINC01234, LGMN, REL, IL1RAP, MPHOSPH6, LCP1, ENSG00000255104, ENSG00000227959, NOG, USP45, MCM9,
MRPS10, HES4, CEP131, LOC105372710, NOP58, AHI1-DT, TAMM41, GFER, FOXJ2, MNMIP1, PIGB, RHBDL1, ZNF236-DT, ACBD5, ENSG00000177418, ZBTB18, GATC, CDCA5, ANKRD49, ENSG00000260352, AVEN, PTPRF, ENSG00000225193, RNF115, ENSG00000204055,
HNMT, C7orf25, LINC03009, KNSTRN, PFKFB2, RPS6KB2, SMC4, MRPS22, TMEM238L, KIF18B, Z82244.2, FERMT2, AC016405.1, PIBF1, STAG1, SLC33A1, MCM4, RN7SL30P, ZC3H13, SOX2, USP39, PIGU, TOP6BL, PSMB3, MAP3K10,
GLRX5, ERGIC1, LURAP1L, TRIM69, ABCA3, RWDD2B, ENSG00000245910, ITGB3BP, ACSS2, TMEM222, UTP25, ZNF555, DBIL5P, ILF3-DT, BCL2L1, TAF1, DDC-AS1, COX16, C19orf44, HNRNPL, UGT1A6, CUX1, ENSG00000214900, BPGM, MTMR12,
RAB17, IKBKB-DT, AL356488.2, LTN1, NUDCD3, PRKCA, RNU7-140P, TM2D1, EHHADH, PAK1IP1, ELP1, PTK2, RN7SL215P, DDX1, LOC124900322, EIF3F, C17orf75, ITCH, LYPD6, STXBP5L, SPECC1-DT, OSCP1, SLC12A9, AKIRIN2, STX6,
KBTBD2, RPL37, POLR2E, SNORD26, YWHAH, PCSK5, SEPTIN10, DENND4B, OCIAD2, NUDT19, AKAP2, ATP2B1, NF2, RPL3, ZNF488, UBXN6, DGKA, SPICE1, SMYD2, ENSG00000277320, NCOA3, C16orf95-DT, RHBDD2, ZNF224, ENSG00000265028,
PRPSAP1, ABHD17B, VSIR, SLC35B1, EP400, ENTPD1-AS1, ENSG00000184220, GPHRA, PLPP5, HIGD2A, DCDC2, FKRP, UCP2, GLI1, RPS3, EGLN3, CLTA, LACTB2, RTEL1-TNFRSF6B, IFI6, SLC6A6, POU2AF1, ANO10, GLYCTK, AC010735.2,
GNG4, SNORD43, APBB1, SSRP1, TEX38, UBL3, STAU1, PSIP1, RPL19P14, FANCG, PPM1H, NFKBIZ, ALPK1, FOCAD-AS1, CLCF1, EHF, PCOLCE-AS1, TBC1D10B, CLASP1, AL158835.2, URB2, ANXA4, SLC11A2, AC011363.1, WDR46,
SRC, CCDC22, STARD9, MESD, MAP3K8, LOC105376654, LYRM2, VWA7, DHX16, FAM8A1, ENSG00000235021, TTC23, ENAH, TPD52L1, MALAT1, IRF9, LRBA, AGAP3, FASTKD5, SPAG1, AL451042.1, GATM, RPL7L1P8, CPT1A, ENSG00000283563,
ACOT11, RPL26L1, CSNK1G1, HAUS1, MGST1, NR2F6, EMC1-AS1, RSAD2, CAB39, RNF113A, TRPM4, MYL12-AS1, TMEM59, ASIC1, MFNG, ENSG00000205794, ADAM15, SHF, INTS10, C1QTNF8, SYCE2, LINC01359, SEC14L5, TCHP, LINC00589,
ZNF580, TPRKB, INHA, EP300-AS1, ENSG00000266202, RIPOR1, NAPA, ZFYVE28, CFAP68, C5orf34, PEX2, MYO7B, SPTY2D1, DIPK2A, AC093248.1, SLC38A12, WDR4, ENSG00000277583, SNHG12, TFIP11-DT, ENSG00000272921, COG5, SCLT1, CSTF2T, WDFY3,
ANKRD13D, CTSC, KRABD2, TMEM140, RAB1A, SHFL, U73169.1, HARS1, RPS18, PRPF40B, AFG2B, PHLPP1, ROPN1L, ENSG00000261804, ENSG00000247324, KBTBD6, RNASEH1-DT, NPM1, MRPL24, BBS2, GSPT1, UBE2D3, MBD6, SF3A2, ADAP1,
ZNF860, RFC1, DHX37, ERCC5, MDH2, ZNF782, PCNA, CLPS, LIMD1, SCARF2, TUBGCP3, HMG20B, TOR1AIP2, AL512506.1, RPS21, TEX261, AC012363.1, DCBLD2, MIR3178, DNAJC2, BHLHA15, MAGI3, PRDX1, APPL1, TRIM32,
HMGB3, MUC1, TFPT, AP3M2, CYP2C8, ZNF217, RAPH1, SF3A3, ENSG00000228265, RESF1, FERMT1, TSSK6, DNAH14, RGS3, FBXO24, CENPT, FAM151B-DT, AC008608.2, PLEKHO2, TP53, ALDH1A2, RAB8A, AASS, AL021578.1, APBB2,
POLH, ARID5B, NIF3L1, PITX1, EIF5B, FXR1, CAMK2N1, CSE1L-DT, ENSG00000269859, TNFRSF14, IL6ST-DT, TMPRSS6, RPTOR, NFIB, GMNN, GMPR2, AGMO, SLC38A6, CARD14, TMEM143, HOXA10-AS, LAD1, MTUS1, RN7SK, DNAJC25,
ENSG00000260657, CDK5R1, MKKS, ZCWPW1, ZBTB17, LOC101928994, ZNF250, ENSG00000264772, PRDM15, AC005779.2, TRIM14, SIKE1, ENSG00000249599, LMAN1L, AC026803.2, CHTF8, ENSG00000253582, PLEKHB2, EGF, NDRG2, SIVA1, GRSF1, SOX6, RNF145, MIR3649,
MRS2, VIPR1, HSPB6, BAHCC1, PNKP, LINC02171, ZFAND2A, RNU11, GPHN, SLC9B2, TRIM36, AL161938.1, WDR81, MRPL35, KATNBL1, POLR2G, MFAP3, SHLD2, PABIR3, GNL1, AL034548.1, ENSG00000226912, SSR3, ENSG00000244676, PJA2,
SCYL3, IL1R2, MGRN1, DBNL, TMEM80, DHFR2, SLC35B3, ATXN2L, CTNS, RALB, ANKRD50, DCAKD, COX19, GPATCH2, EEPD1, TMTC3, PEF1, SLC35B4, COL6A4P1, FOXN3-AS1, MFF, ST20-MTHFS, LGR5, RNA5SP21, AC097641.2

Factor: ZNF83 (zinc finger protein 83)
